# tetrapyrrole biosynthetic process (GO:0033014)

Organism: Mus musculus
Source: miEAA, GO Annotations indirect mature

microRNAs (1):
- mmu-miR-122-5p
